Organism: Rattus norvegicus
Source: Gene Ontology annotations
Aspect: biological process
Evidence codes: ISO sequence orthology

Genes annotated directly: acts upstream of or within, ISO (5):
- Pglyrp3 (peptidoglycan recognition protein 3)
- Pglyrp4 (peptidoglycan recognition protein 4)
- LOC134485743 (peptidoglycan recognition protein 3-like)
- Pglyrp1 (peptidoglycan recognition protein 1)
- Pglyrp2 (peptidoglycan recognition protein 2)

Further genes annotated to more specific terms (96):
- Ace2 (angiotensin converting enzyme 2)
- Arl8b (ARF like GTPase 8B)
- Avp (arginine vasopressin)
- Axl (Axl receptor tyrosine kinase)
- Bacc1 (BPTF associated chromatin complex component 1)
- Bsg (basigin)
- Cav1 (caveolin 1)
- Cav2 (caveolin 2)
- Cd209d (CD209d molecule)
- Cd300ld (Cd300 molecule-like family member D)
- Cd300lf (Cd300 molecule-like family member F)
- Cd4 (Cd4 molecule)
- Cd55 (CD55 molecule (Cromer blood group))
- Cd81 (Cd81 molecule)
- Chmp1a (charged multivesicular body protein 1A)
- Chmp1b (charged multivesicular body protein 1B)
- Chmp2a (charged multivesicular body protein 2A)
- Chmp2b (charged multivesicular body protein 2B)
- Chmp3 (charged multivesicular body protein 3)
- Chmp4b (charged multivesicular body protein 4B)
- Chmp4c (charged multivesicular body protein 4C)
- Chmp5 (charged multivesicular body protein 5)
- Chmp6 (charged multivesicular body protein 6)
- Chmp7 (charged multivesicular body protein 7)
- Cldn1 (claudin 1)
- Cldn6 (claudin 6)
- Cldn9 (claudin 9)
- Clec4g (C-type lectin domain family 4, member G)
- Clec4m (C-type lectin domain family 4 member M)
- Clec5a (C-type lectin domain containing 5A)
- Cr2 (complement C3d receptor 2)
- Ctsb (cathepsin B)
- Ctsl (cathepsin L)
- Dag1 (dystroglycan 1)
- Ddb1 (damage-specific DNA binding protein 1)
- Dpp4 (dipeptidylpeptidase 4)
- Dynlt1 (dynein light chain Tctex-type 1)
- Eps15 (epidermal growth factor receptor pathway substrate 15)
- Gas6 (growth arrest specific 6)
- Gbp1 (guanylate binding protein 1)
- Gbp2 (guanylate binding protein 2)
- Gbp4 (guanylate binding protein 4)
- Gbp7 (guanylate binding protein 7)
- Gpr15 (G protein-coupled receptor 15)
- Grk2 (G protein-coupled receptor kinase 2)
- Grm1 (glutamate metabotropic receptor 1)
- Havcr1 (hepatitis A virus cellular receptor 1)
- Havcr1l1 (hepatitis A virus cellular receptor 1 like 1)
- Havcr1l2 (hepatitis A virus cellular receptor 1 like 2)
- Hsp90ab1 (heat shock protein 90 alpha family class B member 1)
- Hyal2 (hyaluronidase 2)
- Ilf3 (interleukin enhancer binding factor 3)
- Insr (insulin receptor)
- Itgav (integrin subunit alpha V)
- Itgb3 (integrin subunit beta 3)
- Jpt2 (Jupiter microtubule associated homolog 2)
- Kiaa0319l (KIAA0319 like)
- Lrp1 (LDL receptor related protein 1)
- Lrp4 (LDL receptor related protein 4)
- Lrrc15 (leucine rich repeat containing 15)
- Myh10 (myosin heavy chain 10)
- Myh9 (myosin, heavy chain 9)
- Nectin1 (nectin cell adhesion molecule 1)
- Nectin3 (nectin cell adhesion molecule 3)
- Nectin4 (nectin cell adhesion molecule 4)
- Npc1 (NPC intracellular cholesterol transporter 1)
- Pc (pyruvate carboxylase)
- Phb1 (prohibitin 1)
- Plscr1 (phospholipid scramblase 1)
- Pvr (PVR cell adhesion molecule)
- Rab7a (RAB7A, member RAS oncogene family)
- Rnasek (ribonuclease K)
- Siglec1 (sialic acid binding Ig like lectin 1)
- Siva1 (SIVA1, apoptosis-inducing factor)
- Slamf1 (signaling lymphocytic activation molecule family member 1)
- Slc20a2 (solute carrier family 20 member 2)
- Slc3a2 (solute carrier family 3 member 2)
- Slc7a1 (solute carrier family 7 member 1)
- Smpd1 (sphingomyelin phosphodiesterase 1)
- Timd2 (T-cell immunoglobulin and mucin domain containing 2)
- Tpcn1 (two pore segment channel 1)
- Tpcn2 (two pore segment channel 2)
- Tyro3 (TYRO3 protein tyrosine kinase)
- Ube2m (ubiquitin-conjugating enzyme E2M)
- Uvrag (UV radiation resistance associated)
- Vamp8 (vesicle-associated membrane protein 8)
- Vapa (VAMP associated protein A)
- Vapb (VAMP associated protein B and C)
- Vldlr (very low density lipoprotein receptor)
- Vps16 (VPS16 core subunit of CORVET and HOPS complexes)
- Vps18 (VPS18 core subunit of CORVET and HOPS complexes)
- Vps37b (VPS37B subunit of ESCRT-I)
- Vps4a (vacuolar protein sorting 4 homolog A)
- Vps4b (vacuolar protein sorting 4 homolog B)
- Xpr1 (xenotropic and polytropic retrovirus receptor 1)
- Zfp639 (zinc finger protein 639)

GO term: biological process involved in interaction with host
An interaction between two organisms living together in more or less intimate association. The term host is used for the larger (macro) of the two members of a symbiosis; the various forms of symbiosis include parasitism, commensalism and mutualism.
Identifier: GO:0051701
Synonyms: interaction with host
Parent terms: is a biological process involved in symbiotic interaction
Child terms with annotated genes: symbiont intracellular protein transport in host (1); exit from host cell (21); adhesion of symbiont to host (10); symbiont entry into host (68)
